HP_ABNORMAL_HEPATOBILIARY_SYSTEM_PHYSIOLOGY
Homo sapiens, MSigDB 2026.2.Hs, Human Phenotype Ontology

Abnormal hepatobiliary system physiology. A functional anomaly of the hepatobiliary system []

Exact source: HP:0025155

Members (248):
ABCB11, ABCB4, ABCD3, ACAD9, ACADM, ACD, ACTG2, ACVRL1, AKR1D1, ALDOB, ALG1, ALG3, ALG8, ALMS1, AMACR, AP1B1, AP1S1, APOA1, APTX, ASAH1, ASL, ASXL1, ATP6AP2, ATP7B, ATP8B1,
ATRX, BAAT, BCS1L, BLVRA, BMP6, BTNL2, CACNA1S, CALR, CBL, CC2D2A, CCDC47, CILK1, CLDN1, COA8, COG2, COG4, COG7, COQ2, COX10, COX15, COX16, COX6B1, CPT1A, CPT2, CTC1,
CYC1, CYP7B1, DAP3, DCDC2, DDOST, DEF6, DGUOK, DKC1, DLD, EIF2AK3, ENG, EPM2A, F13A1, F13B, F5, F8, FADD, FAH, FARSB, FASTKD2, FBP1, FECH, FH, FOCAD, GALM,
GALT, GANAB, GATC, GBA1, GBE1, GCSH, GDF2, GFM1, GPR35, GSTZ1, H4C3, HADH, HADHA, HADHB, HBB, HFE, HLA-B, HLA-DRB1, HMGCL, HSD3B7, IARS1, IARS2, IFT122, IFT172, IKZF1,
IL12A, IL12RB1, IL18BP, IL21R, IL27RA, INPP5E, IRF5, ITCH, JAG1, JAK2, KRT18, LARS1, LARS2, LIPA, LIPT1, LRPPRC, LYST, MAP2K1, MARS1, MED12, MEFV, MICOS13, MMEL1, MPI, MPV17,
MRM2, MRPS23, MRPS7, MST1, MT-ATP6, MT-ND1, MT-ND2, MT-ND3, MT-ND4, MT-ND5, MT-ND6, MT-TK, MT-TL1, MT-TN, MT-TS1, MT-TT, MT-TV, MT-TW, NAGS, NBAS, NDUFS4, NHLRC1, NHP2, NOP10, NPC1,
NPM1, NR1H4, NRAS, OCLN, OSTM1, OTC, P4HA2, PARN, PARS2, PCK1, PCK2, PEX1, PEX10, PEX11B, PEX12, PEX13, PEX14, PEX16, PEX19, PEX2, PEX26, PEX3, PEX5, PEX6, PGM1,
PIGA, PKHD1, PNPT1, POLG, POLG2, POT1, POU2AF1, PRF1, PSKH1, PTPN22, QRSL1, RBM10, RFC4, RINT1, RMND1, RNU12, RPGRIP1L, RTEL1, RUNX1, RYR1, SC5D, SCARB2, SCO1, SCO2, SCYL1,
SEMA4D, SERAC1, SH2D1A, SKIC3, SLC25A13, SLC25A15, SLC25A20, SLC2A2, SLC30A10, SLC39A8, SLC51A, SLC7A7, SMAD4, SMPD1, SP110, SPIB, SRSF2, STX11, STXBP2, SURF1, TACO1, TALDO1, TCF4, TERC, TERT,
TET2, TFAM, TINF2, TJP2, TMEM67, TNFSF15, TNPO3, TRMT10C, TRMU, TYMS, UBR1, UGT1A1, UNC13D, UQCRC2, USB1, VMA12, VMA22, VPS50, VPS51, WRAP53, XIAP, ZFYVE19, ZNFX1
